Organism: Drosophila melanogaster
Source: Alliance of Genome Resources disease annotations
Evidence codes: IEA electronic annotation

Associated genes (1):
- Brr2 (Brr2 U5 snRNP complex subunit): implicated via orthology, IEA based on BRR2 (Sce), SNRNP200 (Hsa), snrp-200 (Cel)

Disease: retinitis pigmentosa 33
A retinitis pigmentosa that has material basis in mutation in the SNRNP200 gene on chromosome 2q11.
Identifier: DOID:0110366
Synonyms: RP33; SNRNP200-RELATED CONDITION; SNRNP200-RELATED DISORDERS; SNRNP200-RELATED DOMINANT RETINOPATHY
Parent terms: is a autosomal dominant disease; is a retinitis pigmentosa
